Organism: Schizosaccharomyces pombe
Source: Gene Ontology annotations
Aspect: molecular function
Evidence codes: IBA biological aspect of ancestor; IDA direct assay; IEA electronic annotation

Genes annotated directly (1):
- tol1: enables, IDA PMID:10850973; IEA; IBA

GO term: 3'(2'),5'-bisphosphate nucleotidase activity
Catalysis of the reaction: adenosine 3',5'-bisphosphate + H2O = adenosine 5'-phosphate + phosphate.
Identifier: GO:0008441
Synonyms: 3'(2'),5' bisphosphate nucleotidase activity
Parent terms: is a nucleotidase activity
